Organism: Caenorhabditis elegans
Source: WormEnrichr library RNAi Phenotypes WormBase 2018
Set type: genes associated with a phenotype

Genes (25):
- air-2 (Aurora/IPL1-related protein kinase 2)
- bir-1 (Chromosomal passenger complex protein bir-1)
- cdc-42 (Cell division control protein 42 homolog)
- cyk-3 (Ubiquitin carboxyl-terminal hydrolase cyk-3)
- dnc-2 (putative dynactin subunit 2)
- dyn-1 (Dynamin)
- ect-2 (Protein ECT2)
- gna-2 (glucosamine-phosphate N-acetyltransferase)
- ify-1 (Securin-like protein)
- ima-2 (Importin subunit alpha-2)
- M03D4.4 (C2H2-type domain-containing protein)
- mei-1 (Meiotic spindle formation protein mei-1)
- mei-2 (Meiotic spindle formation protein 2)
- mig-22 (Chondroitin sulfate synthase mig-22)
- nmy-2 (Myosin-11)
- nud-1 (Nuclear migration protein nudC)
- pbs-2 (Proteasome subunit beta)
- rab-11.1 (Ras-related protein rab-11.1)
- rho-1 (Ras-like GTP-binding protein rhoA)
- sep-1 (Separin homolog sep-1)
- sqv-5 (Chondroitin sulfate synthase sqv-5;Hexosyltransferase)
- tlk-1 (Protein kinase domain-containing protein;Serine/threonine-protein kinase tousled-like 1)
- ubc-12 (NEDD8-conjugating enzyme ubc-12)
- unc-45 (UNC-45/Cro1/She4 central domain-containing protein)
- zen-4 (Kinesin-like protein)

Gene set: cytokinesis defective early emb WBPhenotype:0001078
